Organism: Homo sapiens
Source: miEAA, GO Annotations indirect mature

microRNAs (37):
- hsa-let-7b-5p
- hsa-miR-1-3p
- hsa-miR-101-3p
- hsa-miR-101-5p
- hsa-miR-105-5p
- hsa-miR-124-3p
- hsa-miR-1247-5p
- hsa-miR-1323
- hsa-miR-136-5p
- hsa-miR-138-5p
- hsa-miR-140-5p
- hsa-miR-145-5p
- hsa-miR-199a-5p
- hsa-miR-206
- hsa-miR-3194-3p
- hsa-miR-329-3p
- hsa-miR-335-5p
- hsa-miR-338-5p
- hsa-miR-362-3p
- hsa-miR-3714
- hsa-miR-3910
- hsa-miR-4691-5p
- hsa-miR-4793-5p
- hsa-miR-495-3p
- hsa-miR-506-3p
- hsa-miR-515-5p
- hsa-miR-5196-3p
- hsa-miR-519e-5p
- hsa-miR-524-5p
- hsa-miR-548o-3p
- hsa-miR-5691
- hsa-miR-592
- hsa-miR-615-3p
- hsa-miR-6792-3p
- hsa-miR-6805-3p
- hsa-miR-6884-3p
- hsa-miR-8485

microRNA set: morphogenesis of a branching epithelium (GO:0061138)
